Disease: primary autosomal recessive microcephaly 8
Species: Xenopus laevis
Database: Alliance of Genome Resources disease annotations
Description: A primary autosomal recessive microcephaly that has material basis in homozygous or compound heterozygous mutation in the CEP135 gene on chromosome 4q.
Identifier: DOID:0070282
Synonyms: CEP135-RELATED CONDITION; MCPH8
Parent terms: is a autosomal recessive primary microcephaly
Evidence codes: IEA electronic annotation

Associated genes (1):
- cep135.L (centrosomal protein 135kDa L homeolog): implicated via orthology, IEA based on CEP135 (Hsa)
